# protein linear deubiquitination

Organism: Xenopus laevis
Source: Gene Ontology annotations
Aspect: biological process
Evidence codes: IEA electronic annotation

A protein deubiquitination process in which a linear polymer of ubiquitin, formed by the amino-terminal methionine (M1) of one ubiquitin molecule and by the carboxy-terminal glycine (G76) of the next, is removed from a protein.

Genes annotated directly (3):
- spata2.S (spermatogenesis associated 2 S homeolog): acts upstream of or within, IEA
- spata2.L (spermatogenesis associated 2 L homeolog): acts upstream of or within, IEA
- otulin.S (OTU deubiquitinase with linear linkage specificity S homeolog): acts upstream of or within, IEA

Identifier: GO:1990108
Parent terms: is a protein deubiquitination
